Organism: Rattus norvegicus
Source: Gene Ontology annotations
Aspect: biological process
Evidence codes: ISO sequence orthology; ISS sequence or structural similarity

Genes annotated directly (1):
- Nme6 (NME/NM23 nucleoside diphosphate kinase 6): involved in, ISS; ISO

Further genes annotated to more specific terms (6):
- Cda (cytidine deaminase)
- Uck1 (uridine-cytidine kinase 1)
- Uck2 (uridine-cytidine kinase 2)
- Uckl1 (uridine-cytidine kinase 1-like 1)
- Upp1 (uridine phosphorylase 1)
- Upp2 (uridine phosphorylase 2)

GO term: pyrimidine ribonucleotide salvage
The pathway by which pyrimidine bases or pyrimidine ribonucleosides from pyrimidine nucleotide breakdown are converted back to pyrimidine ribonucleotides. The salvage pathway is important where there is no de novo pyrimidine nucleotide biosynthesis.
Identifier: GO:0010138
Parent terms: is a pyrimidine ribonucleotide biosynthetic process; is a pyrimidine nucleotide salvage
Child terms with annotated genes: UMP salvage (6); CTP salvage (3)
